# Preribosome

Organism: Homo sapiens
Source: Harmonizome dataset CM4AI U2OS Cell Map Protein Localization Assemblies
Set type: biological term
Association: protein-biological term associations from integrated AP-MS interactions and IF imaging
Measurement: association by data aggregation

Any complex of pre-rRNAs, ribosomal proteins, and associated proteins formed during ribosome biogenesis. (Gene Ontology, GO_0030684)

Genes (178):
AATF, ADAR, AGTPBP1, AK8, ASXL1, BMS1, BOP1, C12orf43, C1D, C8orf33, CABLES2, CBX6, CCDC137, CCDC59, CDCA8, CENATAC, CENPH, CENPP, DDA1, DDX10, DDX27, DDX47, DDX49, DDX51, DDX52,
DDX55, DDX56, DHX33, DHX57, DNAJC21, DNMBP, DNTTIP1, DNTTIP2, DUSP11, ESF1, EXOSC5, FAM32A, GLE1, GNL2, GPALPP1, GTPBP4, GZF1, H1-2, HELZ, HMGA1, HMGB2, HOMEZ, IFI16, ILF3, IMP4,
IQGAP3, JADE3, JRK, KDM6A, KNOP1, KRI1, KRR1, LARP4B, LIN28B, LSM3, LYAR, MCEE, MCM10, MECP2, MKRN2, MPHOSPH10, MPHOSPH6, NAT10, NGDN, NIFK, NIN, NKRF, NLE1, NLRP2B, NOC4L,
NOL10, NOL11, NOL12, NOL6, NOL7, NOL8, NOLC1, NOM1, NOP14, NOP16, NOP53, NPM1, NPM3, NSUN5, NUSAP1, NXF1, PARP12, PARP2, PDGFRL, PES1, PHF2, PHF6, POP5, PURG, PYDC1,
PYM1, RBBP5, RBM19, RBM28, RBM34, RBM45, RBMX2, RECQL4, REXO4, RIOX1, RIOX2, RMP24, RMP64, RPF1, RPL18A, RPL19, RPL3, RPP30, RPP38, RPS19BP1, RPS3A, RPS6KA3, RRP1B, RRP36, RRP7A,
RRP8, RRS1, RSL1D1, SDAD1, SENP3, SETD7, SF3B3, SLBP, SMG6, SPTY2D1, SRFBP1, SRP14, SRSF5, SURF2, SURF6, TAF1A, TAF1B, TAF1C, TARBP2, TBL3, TMA16, TNNI1, TOP2A, TP53TG5, UBE2I,
UBR7, URB2, USP36, USP37, UTP11, UTP15, UTP18, UTP23, UTP3, VSX1, WDR3, WDR36, XPC, ZCCHC10, ZCCHC7, ZCCHC9, ZFP91, ZKSCAN8, ZMYND8, ZNF16, ZNF358, ZNF593, ZNF668, ZNF689, ZNF771,
ZNF787, ZNF865, ZSCAN25
